Organism: Homo sapiens
Source: Human Phenotype Ontology gene annotations

Genes with this phenotype in their diseases (1):
- ATP9A (ATPase phospholipid transporting 9A): neurodevelopmental disorder with poor growth and behavioral abnormalities (OMIM:620242, 1/3)

Phenotype: Dysphoria
A pervasive state of negatively valenced emotional unease and dissatisfaction along with an inner discomfort that is disproportionate to external circumstances and may include heightened emotional reactivity. It is associated with a mixture of overlapping negative emotions that are difficult to disentangle.
Identifier: HP:0033838
Synonyms: Emotionally unsettled; Feeling off inside; Ill at ease
Parent terms: is a Dysregulated negative emotional state
